Gene set: hepatitis b, chronic; viremia
Species: Homo sapiens
Database: Harmonizome dataset GAD Gene-Disease Associations
Description: disease cluster belonging to disease group infection (Genetic Association Database)
Set type: disease
Association: gene-disease associations curated from genetic association studies
Measurement: genetic association by data aggregation from genome-wide association and other genetic association studies

Genes (10):
IFNG IFNGR1 IFNGR2 IRF1 IRF2 IRF8 IRF9 JAK1 JAK2 STAT1
